GO term: L-methylmalonyl-CoA metabolic process
Species: Macaca mulatta
Database: Gene Ontology annotations
Description: The chemical reactions and pathways involving L-methylmalonyl-CoA, the L-enantiomer of 2-carboxypropanoyl-CoA. S-methylmalonyl-CoA is an intermediate in the beta oxidation of odd-numbered fatty acids in animals.
Identifier: GO:0046491
Synonyms: L-methylmalonyl-CoA metabolism
Parent terms: is a acyl-CoA metabolic process
Aspect: biological process
Evidence codes: IBA biological aspect of ancestor

Genes annotated directly (2):
- MCEE (methylmalonyl-CoA epimerase): involved in, IBA
- A0A5F7ZST7: involved in, IBA
